Organism: Homo sapiens
Source: Enrichr library DepMap WG CRISPR Screens Sanger CellLines 2019
Set type: genes whose CRISPR knockout reduces the fitness of a cancer cell line
Resource: https://depmap.org/

Genes (194):
ACIN1, ACVR2A, ADH5, AHCY, AHNAK, AP1S2, AP3S1, ARHGEF35, ARHGEF5, ARPC2, ATP5PB, BAK1, BAZ1B, BNC2, BORA, C6orf89, CCNB1, CCNC, CENATAC, CLEC18C, CNTLN, COX6B1, CRIPTO, CTC1, CXCL11,
CYCS, DCTN4, DDX3X, DDX42, DEFB129, DHPS, DNAI4, DNAJB6, DNLZ, DPAGT1, DPPA3, DSTN, EAPP, EEF1G, EFR3A, EGFR, EIF4H, EPC2, F8A3, FDPS, FECH, FNTB, FTSJ3, FZD5, GAPDH,
GEMIN2, GFPT1, GGNBP2, GPX4, GRK4, GTF2H2, GTF2H3, GTF2IRD2, GTF2IRD2B, GTF3C3, GTF3C4, GTF3C5, GYPE, HEPN1, HSP90B1, HSPA13, HUS1, HUWE1, IDH3A, IFNA1, IFNA21, IFNL2, IL18, ISY1-RAB43, KANSL1,
KAT7, KCTD9, KDM2A, KRAS, KRT86, KRTAP5-8, KRTAP9-6, LCE5A, LGALS9C, LLPH, LSM12, LY75-CD302, LYRM7, MARCHF5, MAU2, MBTPS1, MBTPS2, METAP2, METTL15, MRPS22, MRPS5, MUC20, MVD, MYBL2, MYH9,
NCKAP1, NDOR1, NDUFA11, NDUFA5, NDUFAB1, NDUFAF1, NDUFAF4, NDUFB10, NFE2L3, NME2, NMT1, NOP2, NOTCH2NLA, NXF2, OCIAD1, OSBPL2, PA2G4, PCNP, PGAM1, PIP5K1A, PLEKHM1, POLR1E, POLR3G, POT1, PPP3CB,
PPP4R3A, PRB4, PTMA, RAF1, RALBP1, RFK, RHOA, RMI1, RPAIN, RPL26L1, RRAGA, RRAGC, RTEL1, SASS6, SCAP, SCGB1C1, SDHD, SKAP2, SLC20A1, SLC25A38, SLC25A5, SLC4A7, SMS, SNAP23, SPIN2A,
SPTLC1, SPTLC2, ST3GAL1, STN1, SUMO1, SUMO2, TBL1XR1, TFB2M, TFDP1, TIPARP, TLK2, TMEM131, TMEM230, TOMM7, TRIM28, TRIM37, TRPM7, TTC7A, TUBB4B, TVP23C, TYMS, UQCRB, UQCRQ, UROD, VHL,
VPS26A, VPS35, VRK1, VTI1B, WBP1, WDR24, WDR46, WDR74, XCL1, XRCC3, YAP1, YEATS4, ZMYND8, ZNF141, ZNF285, ZNF429, ZNF705D, ZRSR2, ZZZ3

Gene set: HuP-T4
